Organism: Arabidopsis thaliana
Source: Gene Ontology annotations
Aspect: molecular function
Evidence codes: IDA direct assay

Genes annotated directly (1):
- AT3G48460 (GDSL-like Lipase/Acylhydrolase superfamily protein): enables, IDA PMID:28510842

GO term: acetylesterase activity
Catalysis of the reaction: an acetic ester + H2O = an alcohol + acetate.
Identifier: GO:0008126
Parent terms: is a short-chain carboxylesterase activity
